GO term: H4/H2A histone acetyltransferase complex
Species: Caenorhabditis elegans
Database: Gene Ontology annotations
Description: A multisubunit complex that catalyzes the acetylation of histones H4 and H2A.
Identifier: GO:0043189
Synonyms: H4/H2A HAT complex
Parent terms: is a H4 histone acetyltransferase complex
Child terms with annotated genes: NuA4 histone acetyltransferase complex (16)
Aspect: cellular component
Evidence codes: IEA electronic annotation

Genes annotated directly (1):
- ZK1127.3 (EAF7 family protein): part of, IEA

Further genes annotated to more specific terms (15):
B0025.4 cec-7 ekl-4 epc-1 F59E12.1 gfl-1 ing-3 lsy-13 mrg-1 mys-1 mys-2 swsn-6 trr-1 Y105E8B.7 Y43H11AL.1
